Organism: Homo sapiens
Source: Harmonizome dataset Reactome Pathways
Set type: pathway
Association: protein-pathway associations from curated pathways
Measurement: association by literature curation

Genes (7):
- ADCY1 (adenylate cyclase 1)
- ADCY3 (adenylate cyclase 3)
- ADCY8 (adenylate cyclase 8)
- CREB1 (cAMP responsive element binding protein 1)
- PRKACA (protein kinase cAMP-activated catalytic subunit alpha)
- PRKACB (protein kinase cAMP-activated catalytic subunit beta)
- PRKACG (protein kinase cAMP-activated catalytic subunit gamma)

Gene list: CREB phosphorylation through the activation of Adenylate Cyclase
Link: http://www.reactome.org/PathwayBrowser/#/R-HSA-442720
